abnormal heart morphology
Mus musculus (genes given as human orthologs), Harmonizome dataset MPO Gene-Phenotype Associations

Any structural anomaly of a heart. (Human Phenotype Ontology, HP_3000001)

Link: http://www.informatics.jax.org/searches/Phat.cgi?id=MP:0000266
Set type: phenotype
Association: gene-phenotype associations from phenotyping studies of knockout mice
Measurement: association by various assays depending on phenotype

Genes (926):
HDAC2, PMM2, LEMD3, AXIN1, CFC1, GNAS, NCF1, TCF7, PLAT, TFPI, FGFRL1, EFNA1, IGFBP2, PXN, TKT, HPRT1, CCN1, PRKCA, ZMIZ1, USP9X, PHIP, CIAPIN1, NGF, JUP, DUSP6,
SMAD7, C2CD3, GPI, TMEM100, GTF2IRD1, PDS5A, BTAF1, TERC, WRN, GBX2, FLRT2, CYP51A1, TNNT2, TCTN2, CACNB3, ROBO1, FADD, ITGAV, IFT140, SUFU, GSTZ1, LTBP1, MAPK6, MAPK7, PBRM1,
CEP41, PPP1R13L, SMARCA1, CRKL, NUP133, HTR2B, VAV2, F7, TRPM2, CKM, CTNNA3, FZD7, BIN1, TFB1M, ARSB, OPA3, CPAP, GAB1, INVS, RASSF1, CYP11B1, YWHAE, PLAU, QKI, CRTC1,
SCG5, GRK2, DYNC2H1, PITX2, DNAAF4, CD36, PPP3CB, HEG1, ADIPOQ, BBX, TFRC, GTF2I, PEPD, ABCC6, TMED2, SLC22A5, TCAP, GSTO2, ANK1, MARVELD2, GRHL2, GLMN, FBLN5, NODAL, HDAC5,
NKX2-5, VEGFA, FOXP1, HIF1A, SIRT7, LIN28A, WASL, KMT2B, MED30, AKT1, B9D1, FOXC2, SMO, GRK5, SERPINE1, ACE, PDS5B, SRSF10, NFATC4, RAF1, PDLIM7, AXIN2, DNAH11, HIF3A, CHD7,
PDGFRB, HOXA13, PTPRB, ECE1, DNAAF3, AHR, ANGPT1, FBN1, CBS, FOXM1, CAPNS1, NXN, SNX27, RPGRIP1L, AMER1, PTPN11, ACAN, CBX6, MMP2, SOD1, PAPPA2, TMOD1, CCDC39, SEMA3A, MYOZ2,
TGFB2, MB, BICRAL, UTF1, STRAP, VEGFB, HOXA3, NPPA, HSPB8, FLRT3, IFT122, CCDC160, ITGA4, MIB1, GJA5, MFSD8, COL18A1, PDCD10, RBM20, CSRP3, IGF2, ACVR2B, ETV6, GATA2, FOSL1,
GATA5, VPS54, PARVA, RXRA, CREBBP, F2, FGF10, BLOC1S1, KIF7, TFAP2A, FXR1, ADORA2A, PPARGC1A, ODAD3, NF1, IFT38, RTTN, TCF7L1, TCF21, CCN3, BSCL2, CXCL12, COX7A1, SMAD6, SMAD5,
COL3A1, BRCA1, FAT4, PLEC, RNF4, PRDM16, FXYD1, TBX3, SPEN, MTUS1, CYP11B2, ACTN4, LIAS, RSPO3, TPM1, COQ9, LUZP1, MAPK8, MARK2, PTK2, ABCA5, HECTD1, TEK, JMJD6, PKD1L1,
CITED2, PDGFB, LDHA, PNN, IGF2R, IL18, MAPK9, SLC40A1, LTA, NDUFS3, DOT1L, MAPK1, DYRK1A, GRB2, FOXO1, TBX1, PPARG, WHRN, GDF1, PKD2, MAP1S, MAB21L2, PDLIM5, FKBP1A, INS,
HTRA2, MEN1, NOL3, PRDM6, KIFAP3, TTC7A, ADM, ITPA, LMNA, PDGFRA, ODAD2, F2R, APOE, DRD5, ISL1, EPHB4, TGM2, SMARCAD1, CXCR4, KLF3, IER3, MMP9, PDPN, SLC25A4, DDX11,
NTF3, SOS1, NDST1, TMEM67, TRAF6, SMAD1, UBE4B, TSC1, PAK4, TNNI3, PKP2, WT1, AIFM1, GLRX3, FES, ERBB4, TK2, IL6ST, MRTFB, ALG13, GUCY1A1, ITGB3, BAG3, MLST8, SLCO2A1,
NDUFS6, NR2F2, BCOR, ASXL2, NTRK3, MEGF8, RPS6KA2, TBC1D2B, EFNB2, SIRT1, ACSL4, NFATC1, IFT172, FBXW7, RBL2, BCL6, KIF3B, PHC1, GJA1, NEK6, RAMP2, TSC2, FURIN, NIPBL, PPARA,
TP53, LRP1, SPTAN1, SGCA, SLIT3, GATA4, MT-CO1, MIR208A, WDPCP, BCAR1, DNMT3B, MYL2, ABL1, LEFTY1, ZFPM1, GALC, KCNQ1, COP1, DLC1, RRAD, DAND5, PCSK6, XIRP2, CRB2, PROKR1,
HOXA1, AKAP13, FGF9, SLC39A4, DVL3, DTNA, SMG1, TBC1D4, LMO2, EDNRA, NUMB, JUN, FLVCR1, GJC1, SALL4, KIF3A, CYP26A1, PCSK5, VAV3, ACADVL, PAXIP1, IFT27, KAT6A, DVL2, TXNIP,
COL2A1, GRIN2D, SHOX2, THBS4, LY6E, SMARCA4, PDC, LDB3, RPS6KA6, SEMA3C, PLXND1, IFT88, ANKRD17, LOX, XYLB, SCNN1B, EPO, WDR35, FENDRR, LPAR4, FGFR2, CERT1, PIP5K1C, MRE11, CDH2,
JAG1, CSK, MAPK3, VANGL2, MYC, CAV3, MYL7, SNX17, USP8, RHBDF1, ENTPD1, RERE, STEAP3, MIR22, IFT25, GPX7, GALNT3, SPP1, TBX18, PIK3R1, TTBK2, PEX7, IRX4, DES, IGHMBP2,
FRS2, HMGA1, VCP, EAF2, EGFR, ZIC3, HAS2, BRAF, DMD, FOXA2, CTBP2, PTCH1, OSR1, SEC24B, PTCD2, NOS2, RTEL1, ACADL, PNPLA6, VIP, MEF2A, ZFP36L1, ERBB3, HP1BP3, RNF7,
WNK1, SCN8A, TLL1, ARID3A, OTX2, NCKAP1, FKBP1B, GLI3, LNPEP, FXN, YWHAQ, CD28, HBEGF, NPRL3, CHGA, DNAH5, TDG, MGAT1, MBD4, RELA, KLF15, KCNMB1, ABCA1, SETD2, RNLS,
INTU, MECOM, DRC1, MGP, MKS1, ARID3B, NEDD4L, FSTL3, HJV, PTEN, AGT, ADAM17, PLIN5, ABI1, TPH1, FOXP4, IDUA, TBX2, PLAGL1, MIXL1, SEMA3D, CAV1, SHC1, ATRX, ZFPM2,
EPOR, UBP1, AGO2, ANKS6, TRIM55, CALCRL, BMPR2, COL1A1, VAC14, CHST14, CAPN2, POFUT1, NOS1, FBXL5, TIMP4, KLF5, FGF19, SMN1, AGTR2, ASNS, TXNRD2, NPPB, CLU, TIE1, EDN1,
SSR1, HEY2, PTK7, GHRHR, GNA13, SGCB, NOTCH1, VCL, MTHFD1, SHH, MEF2C, LEFTY2, CHD2, ITGB1, MDM4, PSEN1, FLT4, SGSH, BMAL1, ENPP1, SP4, ESR2, FOXP3, NOS3, MYO18B,
ATE1, ACACB, JARID2, DISP1, POPDC1, NACA, GLA, PLA2G4A, REV3L, CHRD, NSDHL, MORF4L1, RFX3, FOXC1, KIAA0586, MEST, TTN, CFL1, CD2AP, SLC6A4, CSNK2A1, CACNA1C, FOXH1, IFT74, MCOLN1,
LBX1, SOX7, TBX6, PTGER1, ZMPSTE24, CHMP5, EGLN1, GPC3, XBP1, CXADR, DCTN5, PRKAR1A, FLNA, ETV2, DAW1, POSTN, ACE2, FGFR1, IL6, LAMA4, FLT1, SPNS1, PTGER4, KDM6A, HAND1,
FREM2, UBR5, BMP2, CPLANE1, MOSPD3, RPSA, CLEC4E, TFAM, INPP5F, DYNC2LI1, ARID1A, TNF, TMPRSS6, TBXT, ROR2, MEOX2, PRICKLE1, RBP4, BMP10, ELN, EPB41L5, DLL1, DNMT3L, NPY1R, MYLK3,
ATP8A1, PABPC4, PKD1, ATP2A2, PNMT, HMGCL, POR, PNPLA2, DHRS3, TH, MMP21, PDPK1, HEXIM1, SNORD50B, SCN5A, DNAI1, CASP8, CIROZ, MAP3K3, VCAN, NOTCH2, PARD3, MESP2, TRIM63, CCM2,
ACKR3, SPTA1, HDAC7, CEP290, RB1, ADRA2B, PDGFA, SPEG, NOX4, SGCG, MUS81, CYBB, SIRT2, FHL2, BAZ1B, KCNN4, ZBTB14, NCKAP1L, SERPINC1, SGCD, CFLAR, PRDM1, MESP1, NRP1, PFKM,
DNASE1L2, RHEB, DEDD, CISD2, ENG, ELP1, GBE1, ANKRD26, MTERF4, BMP4, CNTRL, HDAC9, TIMP3, DLL4, RYR2, NEK8, RAPGEF2, VDR, TAL1, PIKFYVE, EMD, TCEA1, PTPRJ, MYH11, FGF8,
FUS, CENPA, S1PR1, CKMT2, ADAM10, RYR1, APC, TAX1BP1, SGPL1, LARGE1, ERG, MYOCD, KL, ACVRL1, DNM2, RRM2B, KRAS, SMYD1, GYS1, ADRA1B, MAP3K1, CNOT3, EP300, SFRP1, MGRN1,
HOPX, PLIN4, EPM2A, RCAN1, WASF2, LDB1, HSPG2, ADGRG6, MED1, MAP3K7, ACADM, NSD2, TGFBR1, HSP90B1, HOXB4, CASQ2, LATS2, AIP, FGF16, CRK, PTPN12, GAA, MRTFA, PIK3CA, ITGB8,
TGFB1, ASL, BICC1, FABP3, F10, ABCG5, NPR1, LTBP4, TMSB4X, PAX3, CALR, SRD5A3, TAB1, PSKH1, FBLN1, KRIT1, RB1CC1, SENP2, DAAM1, PDLIM3, MAPK14, HIRA, POLG, CC2D2A, PLVAP,
TBC1D32, SLC9A1, MAP2K5, EIF2AK1, ADAMTS9, CIMAP3, EPHA3, APLNR, SLC6A6, SPTBN1, HHEX, TREX1, HUWE1, HSD11B2, KLK3, FN1, HRAS, MYH10, GHR, EGR1, XIAP, DOCK1, CDH5, HGS, PATZ1,
KIDINS220, ARL4D, APH1A, XIRP1, CBFB, HADHB, MED12, RPL38, ADAM19, POGLUT1, GIPC1, NRG1, SLC8A1, GATA1, FIG4, ERBB2, SLC38A10, NR6A1, RAD17, SH3PXD2B, HADHA, SPINT1, HAND2, RASIP1, ATMIN,
AKAP12, F3, SPTB, MPZL3, IFT57, SOD2, LRP2, POPDC2, TLR2, PLCE1, NCSTN, NFAT5, PIK3CG, PLA2G15, MSTN, FOXJ1, TSC22D1, LEP, JPH2, AGTR1, FUZ, GUCY2C, RAD51D, VCAM1, PLEKHG5,
FHOD3, NCOR2, RUNX1, ALDH1A2, FAS, THRA, EPAS1, RIPPLY3, AP2B1, DBH, PRKCI, MYH6, SOX4, ADAMTS6, BABAM2, AFDN, CDKN1B, SNORD50A, DNAAF2, SS18, PPP3R1, RDH10, DLX3, ELOA, ESR1,
CCL13, SLC4A1, SMTN, MYO6, HSD17B7, PPP1R3C, MTMR14, FBXO11, MAPK11, GRB14, HMOX1, PLN, CRIPTO, TRIP11, KCNH2, APEX1, OVOL2, SMAD2, NCOR1, TEAD1, PDCD1, CSRP2, LEPR, TBX5, MEIS1,
SOX11, CORIN, KDM5C, SLC2A4, RBPJ, LAMP2, ACTC1, THBS1, THBD, G6PD, DCHS1, DNM1L, TBX4, NPHP3, MYCN, CACNA1H, TGFBR3, NCOA6, ADGRF5, TBX20, PTGS2, MED24, TGFBR2, LASP1, MYBPC3,
TRIM54
